Organism: Mus musculus
Source: Gene Ontology annotations
Aspect: biological process
Evidence codes: IBA biological aspect of ancestor; IDA direct assay; IEA electronic annotation; IGI genetic interaction; IMP mutant phenotype; ISO sequence orthology; ISS sequence or structural similarity; NAS non-traceable author statement

Genes annotated directly (65):
- Fimp1: involved in, IMP PMID:32295885
- Sycp2 (synaptonemal complex protein 2): acts upstream of or within, IMP PMID:16717126
- Nell2 (NEL-like 2): involved in, IMP PMID:32499443
- Tex101 (testis expressed gene 101): involved in, IMP PMID:23969891
- Spesp1 (sperm equatorial segment protein 1): involved in, IDA PMID:25761597
- Aaas (achalasia, adrenocortical insufficiency, alacrimia): acts upstream of or within, IMP PMID:16479006
- Klhl10 (kelch-like 10): acts upstream of or within, IMP PMID:15136734
- Spata33 (spermatogenesis associated 33): acts upstream of or within, IMP PMID:34446558
- Catsper2 (cation channel, sperm associated 2): acts upstream of or within, IMP PMID:14657366 | involved in, IBA
- Sptbn4 (spectrin beta, non-erythrocytic 4): acts upstream of or within, IMP PMID:1634998
- Nectin3 (nectin cell adhesion molecule 3): acts upstream of or within, IMP PMID:15728677
- Lyzl4 (lysozyme-like 4): involved in, IMP PMID:21444326
- Map7 (microtubule-associated protein 7): acts upstream of or within, IMP PMID:10837026
- Atp1a4 (ATPase, Na+/K+ transporting, alpha 4 polypeptide): acts upstream of or within, IMP PMID:21187400
- Tdrkh (tudor and KH domain containing protein): involved in, IMP PMID:23714778
- Semg1 (semenogelin 1): acts upstream of or within, IDA PMID:17123940
- Acrbp (proacrosin binding protein): involved in, IMP PMID:27303034
- Duox2 (dual oxidase 2): acts upstream of or within, IMP PMID:17440044
- Ovch2 (ovochymase 2): involved in, IMP PMID:32499443; IEA
- Pcsk4 (proprotein convertase subtilisin/kexin type 4): acts upstream of or within, IMP PMID:16371590 | involved in, IDA PMID:21302280; IMP PMID:9192653
- Adam3 (ADAM metallopeptidase domain 3): involved in, IMP PMID:19339711
- Nectin2 (nectin cell adhesion molecule 2): acts upstream of or within, IMP PMID:10733589
- Klk14 (kallikrein related-peptidase 14): involved in, ISS; ISO
- Ooep (oocyte expressed protein): acts upstream of or within, IMP PMID:18804437
- Ybx3 (Y box protein 3): acts upstream of or within, IMP PMID:16954378
- Rad21l (RAD21-like (S. pombe)): acts upstream of or within, IMP PMID:22711701
- Spata22 (spermatogenesis associated 22): acts upstream of or within, IMP PMID:22011390
- Lyzl6 (lysozyme-like 6): involved in, ISS; IEA; ISO
- Ar (androgen receptor): acts upstream of or within, IMP PMID:19574395
- Mael (maelstrom spermatogenic transposon silencer): acts upstream of or within, IMP PMID:18694567
- Zfx (zinc finger protein X-linked): acts upstream of or within, IMP PMID:9187153
- Rimbp3 (RIMS binding protein 3): involved in, IMP PMID:19091768; IBA
- Spaca4 (sperm acrosome associated 4): involved in, IMP PMID:34556579; IEA; ISO
- Tssk4 (testis-specific serine kinase 4): involved in, IMP PMID:25361759
- Fam170a (family with sequence similarity 170, member A): involved in, IBA
- Ube2q1 (ubiquitin-conjugating enzyme E2Q family member 1): acts upstream of or within, IMP PMID:23108111
- Actl9 (actin-like 9): involved in, IMP PMID:33626338; IEA; ISO
- Astl (astacin like metalloendopeptidase): involved in, IMP PMID:22206759
- Spink2 (serine peptidase inhibitor, Kazal type 2): acts upstream of or within, IMP PMID:21705336
- Tex15 (testis expressed gene 15 meiosis and synapsis associated): acts upstream of or within, IMP PMID:18283110
- Tdrd9 (tudor domain containing 9): involved in, IMP PMID:20059948
- Nlrp5 (NLR family, pyrin domain containing 5): acts upstream of or within, IMP PMID:11062459; IMP PMID:18804437
- Fam170b (family with sequence similarity 170, member B): involved in, IBA
- Spata46 (spermatogenesis associated 46): involved in, IBA
- Apob (apolipoprotein B): acts upstream of or within, IMP PMID:8855280
- Rec8 (REC8 meiotic recombination protein): acts upstream of or within, IMP PMID:22711701
- Bcl2l1 (BCL2-like 1): acts upstream of or within, IGI with Bax PMID:10894153
- Prdm14 (PR domain containing 14): acts upstream of or within, IMP PMID:18622394
- Insl6 (insulin-like 6): acts upstream of or within, IMP PMID:19520787
- Ttll5 (tubulin tyrosine ligase-like family, member 5): acts upstream of or within, IMP PMID:23558686
- Itgav (integrin alpha V): involved in, NAS PMID:20151413
- Fndc3a (fibronectin type III domain containing 3A): acts upstream of or within, IMP PMID:16904100
- Meiob (meiosis specific with OB domains): involved in, IMP PMID:24068956; IMP PMID:24240703
- Ehmt2 (euchromatic histone lysine N-methyltransferase 2): acts upstream of or within, IMP PMID:17599069
- Tex11 (testis expressed gene 11): acts upstream of or within, IMP PMID:18316482
- Clic4 (chloride intracellular channel 4): acts upstream of or within, IMP PMID:19197003
- Tsx (testis specific X-linked gene): acts upstream of or within, IMP PMID:21912526
- Pla2g10 (phospholipase A2, group X): acts upstream of or within, IMP PMID:26828067
- Bbs1 (Bardet-Biedl syndrome 1): acts upstream of or within, IMP PMID:18032602
- Iftap (intraflagellar transport associated protein): acts upstream of or within, IMP PMID:30521625
- Bax (BCL2-associated X protein): acts upstream of or within, IGI with Bcl2l1 PMID:10894153
- Kcnu1 (potassium channel, subfamily U, member 1): involved in, IMP PMID:20138882
- Tdrd12 (tudor domain containing 12): involved in, IMP PMID:24067652
- Actl7a (actin-like 7a): involved in, IMP PMID:32923619; IMP PMID:35921706
- Nr2f2 (nuclear receptor subfamily 2, group F, member 2): acts upstream of or within, IMP PMID:17404209

Further genes annotated to more specific terms (183):
Abhd2, Acr, Adam18, Adam1a, Adam1b, Adam2, Adam24, Adam32, Adam5, Adcy3, Aldoa, Antxr2, Ap3b1, Arsa, Ash1l, Atp8b3, Axdnd1, B4galt1, Bbof1, Camk2b, Capstert, Cast, Catsper1, Ccdc136, Ccdc146,
Ccdc159, Ccdc183, Ccdc188, Ccdc28a, Ccno, Cct2, Cct3, Cct4, Cct5, Cct6a, Cct7, Cct8, Cd9, Cecr2, Cep112, Cep70, Cep78, Cfap119, Cfap206, Cfap52, Cfap57, Cfap70, CK137956, Clgn, Clpsl2,
Cntln, Col6a1, Crisp4, Crkl, Cwf19l2, Cylc1, Cylc2, Dcaf8, Dcst1, Dcst2, Dkkl1, Drc1, Eqtn, Fance, Fancl, Fbxo24, Fer1l5, Fetub, Foxl2, Frey1, Fsip1, Garin1b, Garin2, Garin3, Garin4,
Garin5a, Garin5b, Glipr1l1, Glra1, Glrb, Gm773, Gmnc, Gnpda1, H1f6, Hexb, Hoxa10, Hoxa11, Hoxa9, Hoxd10, Hoxd11, Hoxd9, Hps1, Hspa1b, Hspa1l, Hyal3, Hyal5, Iqch, Iqcn, Itpr1, Izumo1,
Izumo1r, Kctd19, Kdm5b, Kmt2c, Lcn6, Leat1, Lrrc46, Lrriq1, Ly6k, Lypd4, Mcidas, Mfsd6l, Myh9, Npm2, Npr2, Odad3, Pikfyve, Pithd1, Plat, Plcb1, Plcd4, Plcz1, Pmis2, Poc1b, Ppp3cc,
Ppp3r2, Prnd, Prss37, Prss55, Rab3a, Rabl2, Rims1, Rnase10, Sec23ip, Slc22a16, Slirp, Slx, Slxl1, Smad4, Smcp, Snu13, Sofu1, Spa17, Spaca3, Spaca5, Spaca6, Spaca7, Spam1, Sppl2c, Stx2,
Syt6, Syt8, T, Tarbp2, Tcp1, Tex46, Tmem81, Tmem95, Tmprss12, Tnp2, Tpst2, Trim36, Trpc2, Trpc3, Trpc6, Trpc7, Ubap2l, Ube3a, Umodl1, Unc13b, Vdac2, Wbp2nl, Wdr48, Wdr54, Wee2,
Wt1, Zan, Zp1, Zp2, Zp3, Zp3r, Zpbp, Zpbp2

GO term: fertilization
The union of gametes of opposite sexes during the process of sexual reproduction to form a zygote. It involves the fusion of the gametic nuclei (karyogamy) and cytoplasm (plasmogamy).
Identifier: GO:0009566
Synonyms: syngamy
Parent terms: is a reproductive process; part of sexual reproduction
Child terms with annotated genes: single fertilization (197)
